sapiens
Homo sapiens, Harmonizome dataset GeneRIF Biological Term Annotations

Set type: biological term
Association: gene-biological term associations from literature-supported statements describing functions of genes
Measurement: association by literature curation

Genes (15):
AHCY CAPN10 CBS HDGFL1 KCNA3 MAPT MCM4 MRPS12 OGG1 PCDH11X PCDH11Y POLR2J PRDX2 RARS1 SLC15A1
